Gene list: PMC2704234__F3
Species: Homo sapiens
Database: Harmonizome dataset PFOCR Pathway Figure Associations 2023
Description: Immune activation induced by Beta-glucans (Pathway Figure Optical Character Recognition, )
Study: PMC2704234
Link: https://pfocr.wikipathways.org/figures/PMC2704234__F3.html
Set type: pathway

Genes (7):
- CARD9 (caspase recruitment domain family member 9)
- TLR4 (toll like receptor 4)
- TLR2 (toll like receptor 2)
- MYD88 (MYD88 innate immune signal transduction adaptor)
- SYK (spleen associated tyrosine kinase)
- TRAF6 (TNF receptor associated factor 6)
- TLR6 (toll like receptor 6)
